# negative regulation of action potential (GO:0045759)

Organism: Mus musculus
Source: miEAA, GO Annotations indirect mature

microRNAs (22):
mmu-let-7b-5p mmu-miR-466f-3p mmu-miR-466o-3p mmu-miR-5124a mmu-miR-466m-3p mmu-miR-3572-3p mmu-miR-467f mmu-miR-1897-5p mmu-miR-669f-3p mmu-miR-541-5p mmu-miR-1933-3p mmu-miR-3473c mmu-miR-129-5p mmu-miR-362-5p mmu-miR-7b-5p mmu-miR-362-3p mmu-miR-19b-3p mmu-miR-466i-3p mmu-miR-301b-3p mmu-miR-199a-5p mmu-miR-1927 mmu-miR-329-3p
